Regulator (lncRNA or gene): lnc005620
Species: Homo sapiens
Database: LncTarD

Positively regulated targets (1):
- ITGB1 (integrin subunit beta 1): Triple-negative breast cancer, chemoresistance(+); PMID 33747911
